Cholestasis, Extrahepatic
Homo sapiens, DisGeNET, curated associations

UMLS: C0005398
Class: Disease or Syndrome

Associated genes (32):
- ACTA2 (actin alpha 2, smooth muscle): score 0.30; CTD; 1 papers
- ALB (albumin): score 0.30; CTD; 1 papers
- CD68 (CD68 molecule): score 0.30; CTD; 1 papers
- COL1A1 (collagen type I alpha 1 chain): score 0.30; CTD; 1 papers
- COL3A1 (collagen type III alpha 1 chain): score 0.30; CTD; 1 papers
- MAPK14 (mitogen-activated protein kinase 14): score 0.30; CTD; 1 papers
- CCN2 (cellular communication network factor 2): score 0.30; CTD; 1 papers
- FOS (Fos proto-oncogene, AP-1 transcription factor subunit): score 0.30; CTD; 1 papers
- HMGB1 (high mobility group box 1): score 0.30; CTD; 1 papers
- IL1B (interleukin 1 beta): score 0.30; CTD; 1 papers
- IL6 (interleukin 6): score 0.30; CTD; 1 papers
- JUN (Jun proto-oncogene, AP-1 transcription factor subunit): score 0.30; CTD; 1 papers
- MMP2 (matrix metallopeptidase 2): score 0.30; CTD; 1 papers
- MMP9 (matrix metallopeptidase 9): score 0.30; CTD; 1 papers
- MPO (myeloperoxidase): score 0.30; CTD; 1 papers
- MYD88 (MYD88 innate immune signal transduction adaptor): score 0.30; CTD; 1 papers
- NFE2L2 (NFE2 like bZIP transcription factor 2): score 0.30; CTD; 1 papers
- NOS2 (nitric oxide synthase 2): score 0.30; CTD; 1 papers
- NOS3 (nitric oxide synthase 3): score 0.30; CTD; 1 papers
- MAPK1 (mitogen-activated protein kinase 1): score 0.30; CTD; 1 papers
- MAPK3 (mitogen-activated protein kinase 3): score 0.30; CTD; 1 papers
- MAPK8 (mitogen-activated protein kinase 8): score 0.30; CTD; 1 papers
- MAPK9 (mitogen-activated protein kinase 9): score 0.30; CTD; 1 papers
- RELA (RELA proto-oncogene, NF-kB subunit): score 0.30; CTD; 2 papers
- MAP3K7 (mitogen-activated protein kinase kinase kinase 7): score 0.30; CTD; 1 papers
- TGFB1 (transforming growth factor beta 1): score 0.30; CTD; 2 papers
- TIMP1 (TIMP metallopeptidase inhibitor 1): score 0.30; CTD; 1 papers
- TIMP2 (TIMP metallopeptidase inhibitor 2): score 0.30; CTD; 1 papers
- TLR4 (toll like receptor 4): score 0.30; CTD; 1 papers
- TNF (tumor necrosis factor): score 0.30; CTD; 1 papers
- KEAP1 (kelch like ECH associated protein 1): score 0.30; CTD; 1 papers
- CYGB (cytoglobin): score 0.30; CTD; 1 papers
